semicircular canal
Mus musculus, Alliance of Genome Resources curated wild-type expression

Identifier: EMAPA:32832
Parent terms: is a inner ear canal; part of inner ear vestibular component
Child terms with annotated genes: semicircular canal epithelium (60); semicircular canal mesenchyme (10); semicircular duct (79); osseus semicircular canal (45)
Aspect: anatomical structure

Genes expressed here (86):
- Nhlh1 (nescient helix loop helix 1): (TS26, knock-in reporter) PMID:17004922; (TS28, knock-in reporter) PMID:17004922
- Oc90 (otoconin 90): (TS28, RT-PCR) PMID:27792272; (TS25, RT-PCR) PMID:21655225; 2 more
- Notch1 (notch 1): (TS21, RNA in situ) PMID:15882997
- Isl1 (ISL1 transcription factor, LIM/homeodomain): (TS24, RNA in situ) PMID:34003106
- Mycn (Mycn proto-oncogene, bHLH transcription factor): (TS21, RNA in situ) PMID:21448975
- Notch3 (notch 3): (TS21, RNA in situ) PMID:15882997
- Sulf1 (sulfatase 1): (TS25, RNA in situ) PMID:25370455
- Otol1 (otolin 1): (TS28, RT-PCR) PMID:27792272; (TS25, RT-PCR) PMID:27792272; 2 more
- Gas1 (growth arrest specific 1): (TS20, RNA in situ) PMID:29139542
- Ephb1 (Eph receptor B1): (TS23, RNA in situ) PMID:34003106
- Ednrb (endothelin receptor type B): (TS23, RNA in situ) PMID:34003106
- Pcdh15 (protocadherin 15): (TS24, RNA in situ) PMID:11429292
- Anxa4 (annexin A4): (TS23, RNA in situ) PMID:34003106
- Bmp2 (bone morphogenetic protein 2): (TS19, RNA in situ) PMID:19842177
- Esrra (estrogen related receptor, alpha): (TS21, RNA in situ) PMID:9256346
- Eya4 (EYA transcriptional coactivator and phosphatase 4): (TS20, RNA in situ) PMID:18219393
- Dtna (dystrobrevin alpha): (TS20, immunohistochemistry) PMID:15261837
- Gata3 (GATA binding protein 3): (TS20, knock-in reporter) PMID:30126893; (TS23, RNA in situ) PMID:16597514
- Rcn1 (reticulocalbin 1): (TS23, RNA in situ) PMID:34003106
- Id1 (inhibitor of DNA binding 1, HLH protein): (TS23, RNA in situ) PMID:34003106
- Dll1 (delta like canonical Notch ligand 1): (TS24, knock-in reporter) PMID:10473135
- Tbx1 (T-box 1): (TS20, knock-in reporter) PMID:12913075
- Lmx1a (LIM homeobox transcription factor 1 alpha): (TS23, RNA in situ) PMID:19540218
- Prr15 (proline rich 15): (TS25, RNA in situ) PMID:12768423; (TS21, RNA in situ) PMID:12768423
- Mycl (Mycl proto-oncogene, bHLH transcription factor): (TS22, RNA in situ) PMID:21448975
- Otx1 (orthodenticle homeobox 1): (TS20, RNA in situ) PMID:19842177
- Cyp26b1 (cytochrome P450, family 26, subfamily b, polypeptide 1): (TS22, RNA in situ) PMID:16615129
- Sulf2 (sulfatase 2): (TS25, RNA in situ) PMID:25370455; (TS22, RNA in situ) PMID:25370455
- Lmo4 (LIM domain only 4): (TS23, RNA in situ) PMID:16597514; (TS19, RNA in situ) PMID:19842177; 1 more
- Dlx2 (distal-less homeobox 2): (TS21, RNA in situ) PMID:7893603
- Bmp4 (bone morphogenetic protein 4): (TS24, RNA in situ) PMID:9547240; (TS19, RNA in situ) PMID:19540218; 3 more
- Jag1 (jagged 1): (TS25, RNA in situ) PMID:10473135; (TS23, RNA in situ) PMID:10473135; 1 more
- Myo7a (myosin VIIA): (TS22, immunohistochemistry) PMID:30133047; (TS22, immunohistochemistry) PMID:25370455; 3 more
- Id3 (inhibitor of DNA binding 3): (TS25, RNA in situ) PMID:7547505
- Aldh1a1 (aldehyde dehydrogenase family 1, subfamily A1): (TS22, RNA in situ) PMID:16615129
- Chd7 (chromodomain helicase DNA binding protein 7): (TS20, RNA in situ) PMID:16207732; (TS22, RNA in situ) PMID:16207732; 1 more
- Sparc (secreted acidic cysteine rich glycoprotein): (TS25, RNA in situ) PMID:8119487
- Aqp2 (aquaporin 2): (TS21, immunohistochemistry) PMID:11081612
- Fgf9 (fibroblast growth factor 9): (TS22, RNA in situ) PMID:10474167; (TS22, RNA in situ) PMID:16123981
- Mir135b (microRNA 135b): (TS26, knock-in reporter) PMID:22570807
- Nox3 (NADPH oxidase 3): (TS25, immunohistochemistry) PMID:27792272; (TS25, RT-PCR) PMID:27792272; 2 more
- Pthlh (parathyroid hormone-like peptide): (TS24, knock-in reporter) PMID:16355280; (TS20, RNA in situ) PMID:8840192
- Plxna1 (plexin A1): (TS24, immunohistochemistry) PMID:11241833; (TS24, RNA in situ) PMID:11241833
- Arhgef10 (Rho guanine nucleotide exchange factor 10): (TS20, RNA in situ) PMID:14508709
- Npy (neuropeptide Y): (TS23, RNA in situ) PMID:34003106
- Msi1 (musashi RNA-binding protein 1): (TS24, immunohistochemistry) PMID:15076722; (TS22, immunohistochemistry) PMID:15076722
- Aldh1a2 (aldehyde dehydrogenase family 1, subfamily A2): (TS19, RNA in situ) PMID:11472854
- Syp (synaptophysin): (TS24, immunohistochemistry) PMID:9088571; (TS23, immunohistochemistry) PMID:9088571
- Rab3a (RAB3A, member RAS oncogene family): (TS23, immunohistochemistry) PMID:9088571; (TS24, immunohistochemistry) PMID:9088571
- Igfbp3 (insulin-like growth factor binding protein 3): (TS23, RNA in situ) PMID:34003106
- Vsnl1 (visinin-like 1): (TS25, immunohistochemistry) PMID:22138150
- Atoh1 (atonal bHLH transcription factor 1): (TS23, RNA in situ) PMID:34003106; (TS22, knock-in reporter) PMID:10364557
- Meis2 (Meis homeobox 2): (TS20, immunohistochemistry) PMID:34124068
- Sox2 (SRY (sex determining region Y)-box 2): (TS20, immunohistochemistry) PMID:19427409; (TS20, immunohistochemistry) PMID:16410827; 7 more
- Pax2 (paired box 2): (TS24, immunohistochemistry) PMID:11793341
- Dusp6 (dual specificity phosphatase 6): (TS22, RNA in situ) PMID:18058922; (TS24, RNA in situ) PMID:18058922; 1 more
- Pou4f3 (POU domain, class 4, transcription factor 3): (TS23, RNA in situ) PMID:34003106
- Mmp17 (matrix metallopeptidase 17): (TS20, knock-in reporter) PMID:28926609
- Sox9 (SRY (sex determining region Y)-box 9): (TS20, immunohistochemistry) PMID:19427409; (TS24, immunohistochemistry) PMID:19427409; 2 more
- Dlx5 (distal-less homeobox 5): (TS19, RNA in situ) PMID:19842177; (TS23, RNA in situ) PMID:20652952
- Nr4a3 (nuclear receptor subfamily 4, group A, member 3): (TS23, RNA in situ) PMID:20652952
- Rbm24 (RNA binding motif protein 24): (TS22, immunohistochemistry) PMID:30133047
- Rubie (RNA upstream of Bmp4 expressed in inner ear): (TS20, RNA in situ) PMID:22253730
- Otog (otogelin): (TS28, immunohistochemistry) PMID:11506947; (TS21, immunohistochemistry) PMID:11506947; 2 more
- Hmx2 (H6 homeobox 2): (TS23, RNA in situ) PMID:16597514; (TS22, RNA in situ) PMID:8541222; 1 more
- Fgf16 (fibroblast growth factor 16): (TS21, RNA in situ) PMID:18773497
- Bmpr1b (bone morphogenetic protein receptor, type 1B): (TS20, RNA in situ) PMID:7750489
- Barhl1 (BarH like homeobox 1): (TS22, RNA in situ) PMID:12091321; (TS26, RNA in situ) PMID:12091321; 1 more
- Jag2 (jagged 2): (TS23, RNA in situ) PMID:9315665
- Lhx3 (LIM homeobox protein 3): (TS23, knock-in reporter) PMID:29508544; (TS22, knock-in reporter) PMID:29508544
- Notch2 (notch 2): (TS21, RNA in situ) PMID:15882997
- Cdon (cell adhesion associated, oncogene regulated): (TS20, RNA in situ) PMID:29139542
- Neo1 (neogenin): (TS20, RNA in situ) PMID:12351186
- Aldh1a3 (aldehyde dehydrogenase family 1, subfamily A3): (TS22, RNA in situ) PMID:16615129
- Serpinb6a (serine (or cysteine) peptidase inhibitor, clade B, member 6a): (TS24, immunohistochemistry) PMID:20451170
- Ntn1 (netrin 1): (TS23, RNA in situ) PMID:20652952; (TS20, RNA in situ) PMID:22705977; 1 more
- Rxrg (retinoid X receptor gamma): (TS22, RNA in situ) PMID:9682978
- Sparcl1 (SPARC-like 1): (TS25, RT-PCR) PMID:27792272
- Prox1 (prospero homeobox 1): (TS22, immunohistochemistry) PMID:16538679; (TS22, RNA in situ) PMID:16538679
- Unc5d (unc-5 netrin receptor D): (TS20, RNA in situ) PMID:12351186
- Plxna3 (plexin A3): (TS24, RNA in situ) PMID:11241833
- Dlx3 (distal-less homeobox 3): (TS21, RNA in situ) PMID:7893603
- Sox10 (SRY (sex determining region Y)-box 10): (TS20, knock-in reporter) PMID:23684581; (TS24, knock-in reporter) PMID:23684581
- Cacna1d (calcium channel, voltage-dependent, L type, alpha 1D subunit): (TS24, RNA in situ) PMID:19959638
- Plp1 (proteolipid protein (myelin) 1): (TS23, RNA in situ) PMID:34003106
- Unc5b (unc-5 netrin receptor B): (TS22, RNA in situ) PMID:12351186; (TS19, RNA in situ) PMID:12351186; 1 more

Further genes annotated to more specific terms (108):
- Fgf10 (fibroblast growth factor 10)
- Pecam1 (platelet/endothelial cell adhesion molecule 1)
- Igfbp4 (insulin-like growth factor binding protein 4)
- Gpsm2 (G-protein signalling modulator 2 (AGS3-like, C. elegans))
- Col2a1 (collagen, type II, alpha 1)
- Hspa1a (heat shock protein family A (Hsp70) member 1A)
- Bcl2l1 (BCL2-like 1)
- Fut4 (fucosyltransferase 4)
- Tgfb2 (transforming growth factor, beta 2)
- Spry1 (sprouty RTK signaling antagonist 1)
- Adamts10 (ADAM metallopeptidase with thrombospondin type 1 motif 10)
- Gfi1 (growth factor independent 1 transcription repressor)
- Ptprq (protein tyrosine phosphatase receptor type Q)
- Tbx3 (T-box 3)
- Hey1 (hairy/enhancer-of-split related with YRPW motif 1)
- Msrb3 (methionine sulfoxide reductase B3)
- Ripor2 (RHO family interacting cell polarization regulator 2)
- Ocm (oncomodulin)
- BC006965 (cDNA sequence BC006965)
- Gab1 (growth factor receptor bound protein 2-associated protein 1)
- Mir140 (microRNA 140)
- Ephb2 (Eph receptor B2)
- Col14a1 (collagen, type XIV, alpha 1)
- Sema3d (sema domain, immunoglobulin domain (Ig), short basic domain, secreted, (semaphorin) 3D)
- Mest (mesoderm specific transcript)
- Ptgds (prostaglandin D2 synthase (brain))
- Krt18 (keratin 18)
- Ca11 (carbonic anhydrase 11)
- Cyp26a1 (cytochrome P450, family 26, subfamily a, polypeptide 1)
- Mir96 (microRNA 96)
- Gata2 (GATA binding protein 2)
- Ntf3 (neurotrophin 3)
- Vegfa (vascular endothelial growth factor A)
- Prkcz (protein kinase C, zeta)
- Col9a1 (collagen, type IX, alpha 1)
- Lfng (LFNG O-fucosylpeptide 3-beta-N-acetylglucosaminyltransferase)
- Col1a1 (collagen, type I, alpha 1)
- Acvr2a (activin receptor IIA)
- Kcna10 (potassium voltage-gated channel, shaker-related subfamily, member 10)
- Npas3 (neuronal PAS domain protein 3)
- Ca12 (carbonic anhydrase 12)
- Spry4 (sprouty RTK signaling antagonist 4)
- Acvr2b (activin receptor IIB)
- Kncn (kinocilin)
- Eya1 (EYA transcriptional coactivator and phosphatase 1)
- Cradd (CASP2 and RIPK1 domain containing adaptor with death domain)
- Glmp (glycosylated lysosomal membrane protein)
- Tff3 (trefoil factor 3, intestinal)
- Rspo3 (R-spondin 3)
- Cachd1 (cache domain containing 1)
- Gbx2 (gastrulation brain homeobox 2)
- Slc17a8 (solute carrier family 17 (sodium-dependent inorganic phosphate cotransporter), member 8)
- Fzd3 (frizzled class receptor 3)
- Hmx3 (H6 homeobox 3)
- Sorcs2 (sortilin-related VPS10 domain containing receptor 2)
- Odf2 (outer dense fiber of sperm tails 2)
- Spint2 (serine protease inhibitor, Kunitz type 2)
- Srrm4 (serine/arginine repetitive matrix 4)
- Spry2 (sprouty RTK signaling antagonist 2)
- Calb2 (calbindin 2)
- Usp8 (ubiquitin specific peptidase 8)
- Tjp2 (tight junction protein 2)
- Ccnd1 (cyclin D1)
- Smpx (small muscle protein, X-linked)
- Strc (stereocilin)
- Mirc35hg (microRNA cluster 35, host gene)
- Itga8 (integrin alpha 8)
- Sfrp5 (secreted frizzled-related sequence protein 5)
- Arhgap12 (Rho GTPase activating protein 12)
- Slc26a4 (solute carrier family 26, member 4)
- Tmc2 (transmembrane channel-like gene family 2)
- Mir183 (microRNA 183)
- Mir182 (microRNA 182)
- Mir376b (microRNA 376b)
- Col9a3 (collagen, type IX, alpha 3)
- Egr1 (early growth response 1)
- Alk (anaplastic lymphoma kinase)
- Wnt3 (WNT family member 3)
- Zbtb11 (zinc finger and BTB domain containing 11)
- Gnai3 (G protein subunit alpha i3)
- Pgf (placental growth factor)
- Elmod1 (ELMO/CED-12 domain containing 1)
- Heyl (hairy/enhancer-of-split related with YRPW motif-like)
- Lrig2 (leucine-rich repeats and immunoglobulin-like domains 2)
- Myo6 (myosin VI)
- Cdkn1b (cyclin dependent kinase inhibitor 1B)
- Uchl1 (ubiquitin carboxy-terminal hydrolase L1)
- Tmc1 (transmembrane channel-like gene family 1)
- Mir429 (microRNA 429)
- Crtac1 (cartilage acidic protein 1)
- Sobp (sine oculis binding protein)
- Aif1 (allograft inflammatory factor 1)
- Esrrb (estrogen related receptor, beta)
- Sptan1 (spectrin alpha, non-erythrocytic 1)
- Dct (dopachrome tautomerase)
- Spp1 (secreted phosphoprotein 1)
- Fzd6 (frizzled class receptor 6)
- Nefm (neurofilament, medium polypeptide)
- Kcnq4 (potassium voltage-gated channel, subfamily Q, member 4)
- Cthrc1 (collagen triple helix repeat containing 1)
- Prps1 (phosphoribosyl pyrophosphate synthetase 1)
- Smoc2 (SPARC related modular calcium binding 2)
- Pxn (paxillin)
- Nr3c1 (nuclear receptor subfamily 3, group C, member 1)
- Akr1c6 (aldo-keto reductase family 1, member C6)
- Fbxo25 (F-box protein 25)
- Igfbp2 (insulin-like growth factor binding protein 2)
- Cdkn1c (cyclin dependent kinase inhibitor 1C)
